Organism: Homo sapiens
Source: HGNC gene groups

Members (14):
AQP5 AQP3 AQP11 AQP2 AQP10 AQP8 AQP12A AQP4 AQP7 AQP9 AQP1 AQP12B MIP AQP6

Gene group: Aquaporins (AQP)
Aquaporins are integral membrane proteins from a larger family of major intrinsic proteins (MIP) that form pores in the membrane of biological cells.  Genetic defects involving aquaporin genes have been associated with several human diseases. The 2003 Nobel Prize in Chemistry was awarded jointly to Peter Agre for the discovery of aquaporins, and Roderick MacKinnon for his work on the structure and mechanism of potassium channels. The plasma membranes of a variety of different animal and plant cells contain aquaporins through which water can flow more rapidly inside the cell than by diffusing through the phospholipid bilayer.
Identifier: HGNC group 305
Parent terms: subgroup of Porins
